Compound: XD14
Species: Homo sapiens
Database: DGIdb

Targets (4):
- BRD3 (bromodomain containing 3): inhibitor; GuideToPharmacology
- BRD4 (bromodomain containing 4): inhibitor; GuideToPharmacology
- BRDT (bromodomain testis associated): inhibitor; GuideToPharmacology
- BRD2 (bromodomain containing 2): inhibitor; GuideToPharmacology
